Organism: Homo sapiens
Source: Harmonizome dataset Klijn et al., Nat. Biotechnol., 2015 Cell Line Gene Mutation Profiles
Set type: cell line
Association: gene-cell line associations by mutation of gene in cell line
Measurement: single nucleotide polymorphism by microarray

Genes (146):
- ABHD4 (abhydrolase domain containing 4, N-acyl phospholipase B)
- ACAD11 (acyl-CoA dehydrogenase family member 11)
- ACBD3 (acyl-CoA binding domain containing 3)
- ADAR (adenosine deaminase RNA specific)
- ADARB1 (adenosine deaminase RNA specific B1)
- AMIGO3 (adhesion molecule with Ig like domain 3)
- ANKRD17 (ankyrin repeat domain 17)
- ANKRD9 (ankyrin repeat domain 9)
- ASB3 (ankyrin repeat and SOCS box containing 3)
- ASNS (asparagine synthetase (glutamine-hydrolyzing))
- ASPM (assembly factor for spindle microtubules)
- ASXL1 (ASXL transcriptional regulator 1)
- ATL2 (atlastin GTPase 2)
- ATP1A3 (ATPase Na+/K+ transporting subunit alpha 3)
- ATP6V1C1 (ATPase H+ transporting V1 subunit C1)
- BAZ2B (bromodomain adjacent to zinc finger domain 2B)
- BCL9L (BCL9 like)
- BOC (BOC cell adhesion associated, oncogene regulated)
- C2CD3 (C2 domain containing 3 centriole elongation regulator)
- CACNB1 (calcium voltage-gated channel auxiliary subunit beta 1)
- CADPS2 (calcium dependent secretion activator 2)
- CAND2 (cullin associated and neddylation dissociated 2 (putative))
- CARMIL1 (capping protein regulator and myosin 1 linker 1)
- CCDC142 (coiled-coil domain containing 142)
- CCSER2 (coiled-coil serine rich protein 2)
- CERS6 (ceramide synthase 6)
- CHD8 (chromodomain helicase DNA binding protein 8)
- CLCN6 (Cl-/H+ antiporter 6)
- COPB1 (coat protein complex I subunit beta 1)
- CSDE1 (cold shock domain containing E1)
- CXCL1 (C-X-C motif chemokine ligand 1)
- CYB5R5 (cytochrome b5 reductase 5 (putative))
- CYBRD1 (cytochrome b reductase 1)
- DARS1 (aspartyl-tRNA synthetase 1)
- DCAF15 (DDB1 and CUL4 associated factor 15)
- DHRS11 (dehydrogenase/reductase 11)
- DIDO1 (death inducer-obliterator 1)
- DMRTC2 (DMRT like family C2)
- DPPA2 (developmental pluripotency associated 2)
- DYNC2H1 (dynein cytoplasmic 2 heavy chain 1)
- DZIP3 (DAZ interacting zinc finger protein 3)
- EIF2B4 (eukaryotic translation initiation factor 2B subunit delta)
- ELFN1 (extracellular leucine rich repeat and fibronectin type III domain containing 1)
- EPHA5 (EPH receptor A5)
- EPHB4 (EPH receptor B4)
- ERI1 (exoribonuclease 1)
- EXOC6B (exocyst complex component 6B)
- FNDC3A (fibronectin type III domain containing 3A)
- FOXD1 (forkhead box D1)
- FSD1L (fibronectin type III and SPRY domain containing 1 like)
- FUBP3 (far upstream element binding protein 3)
- GAA (alpha glucosidase)
- GABRB3 (gamma-aminobutyric acid type A receptor subunit beta3)
- GPR75-ASB3 (GPR75-ASB3 readthrough)
- HEATR1 (HEAT repeat containing 1)
- HPS6 (HPS6 biogenesis of lysosomal organelles complex 2 subunit 3)
- HTR7 (5-hydroxytryptamine receptor 7)
- HUWE1 (HECT, UBA and WWE domain containing E3 ubiquitin protein ligase 1)
- ICA1 (islet cell autoantigen 1)
- IFIH1 (interferon induced with helicase C domain 1)
- IFT88 (intraflagellar transport 88)
- INTS1 (integrator complex subunit 1)
- IRF4 (interferon regulatory factor 4)
- KIAA0319 (KIAA0319)
- KIF4B (kinesin family member 4B)
- LEO1 (LEO1 component of Paf1/RNA polymerase II complex)
- LUC7L (LUC7 like)
- LZTS3 (leucine zipper tumor suppressor family member 3)
- MAP1A (microtubule associated protein 1A)
- MBTPS1 (membrane bound transcription factor peptidase, site 1)
- MRPL37 (mitochondrial ribosomal protein L37)
- MSRB2 (methionine sulfoxide reductase B2)
- MSX2 (msh homeobox 2)
- MT1A (metallothionein 1A)
- NALCN (sodium leak channel, non-selective)
- NDUFS1 (NADH:ubiquinone oxidoreductase core subunit S1)
- NEK1 (NIMA related kinase 1)
- NFKBIE (NFKB inhibitor epsilon)
- NIN (ninein)
- NKIRAS2 (NFKB inhibitor interacting Ras like 2)
- NRAS (NRAS proto-oncogene, GTPase)
- NRG1 (neuregulin 1)
- NRP2 (neuropilin 2)
- NUAK1 (NUAK family kinase 1)
- PAGE2 (PAGE family member 2)
- PCDHB3 (protocadherin beta 3)
- PCDHGB1 (protocadherin gamma subfamily B, 1)
- PCLO (piccolo presynaptic cytomatrix protein)
- PCNT (pericentrin)
- PITPNM1 (phosphatidylinositol transfer protein membrane associated 1)
- PLXNA2 (plexin A2)
- PLXND1 (plexin D1)
- PPCDC (phosphopantothenoylcysteine decarboxylase)
- PREX2 (phosphatidylinositol-3,4,5-trisphosphate dependent Rac exchange factor 2)
- PRR12 (proline rich 12)
- PRRC2C (proline rich coiled-coil 2C)
- PSMD8 (proteasome 26S subunit, non-ATPase 8)
- PTPN13 (protein tyrosine phosphatase non-receptor type 13)
- QARS
- RAET1E (retinoic acid early transcript 1E)
- RERE (arginine-glutamic acid dipeptide repeats)
- RFX1 (regulatory factor X1)
- RNF115 (ring finger protein 115)
- RPAP1 (RNA polymerase II associated protein 1)
- RRP15 (ribosomal RNA processing 15 homolog)
- S1PR1 (sphingosine-1-phosphate receptor 1)
- SAMD3 (sterile alpha motif domain containing 3)
- SEL1L (SEL1L adaptor subunit of SYVN1 ubiquitin ligase)
- SERINC3 (serine incorporator 3)
- SGCE (sarcoglycan epsilon)
- SKA1 (spindle and kinetochore associated complex subunit 1)
- SLC25A13 (solute carrier family 25 member 13)
- SLC6A15 (solute carrier family 6 member 15)
- SOS1 (SOS Ras/Rac guanine nucleotide exchange factor 1)
- SRRM2 (serine/arginine repetitive matrix 2)
- STMN1 (stathmin 1)
- SYMPK (symplekin scaffold protein)
- SYT1 (synaptotagmin 1)
- TAOK2 (TAO kinase 2)
- TBC1D22A (TBC1 domain family member 22A)
- TBP (TATA-box binding protein)
- TCF25 (TCF25 ribosome quality control complex subunit)
- TDRD7 (tudor domain containing 7)
- TEX15 (testis expressed 15, meiosis and synapsis associated)
- TJP3 (tight junction protein 3)
- TM9SF4 (transmembrane 9 superfamily member 4)
- TMEM184C (transmembrane protein 184C)
- TP53 (tumor protein p53)
- TRHDE (thyrotropin releasing hormone degrading enzyme)
- TUBGCP4 (tubulin gamma complex component 4)
- UBR4 (ubiquitin protein ligase E3 component n-recognin 4)
- UBXN1 (UBX domain protein 1)
- UROS (uroporphyrinogen III synthase)
- USP37 (ubiquitin specific peptidase 37)
- VPS13C (vacuolar protein sorting 13 homolog C)
- VPS50 (VPS50 subunit of EARP/GARPII complex)
- WASHC4 (WASH complex subunit 4)
- ZBTB37 (zinc finger and BTB domain containing 37)
- ZCCHC14 (zinc finger CCHC-type containing 14)
- ZFC3H1 (zinc finger C3H1-type containing)
- ZFHX3 (zinc finger homeobox 3)
- ZNF16 (zinc finger protein 16)
- ZNF281 (zinc finger protein 281)
- ZNF333 (zinc finger protein 333)
- ZNF451 (zinc finger protein 451)
- ZNF564 (zinc finger protein 564)

Set: NCI-H1299
